Organism: Homo sapiens
Source: GTRD 20.06 (part 3 of 6)
Method: at least one ChIP-seq meta-cluster of the factor in the promoter, -1000 to +100 bp from the transcription start site

Bound genes, continued:
ENSG00000255513, ENSG00000255517, ENSG00000255533, ENSG00000255568, ENSG00000255585, ENSG00000255663, ENSG00000255672, ENSG00000255730, ENSG00000255790, ENSG00000255835, ENSG00000255921, ENSG00000255966, ENSG00000255968, ENSG00000255992, ENSG00000256007, ENSG00000256028, ENSG00000256030, ENSG00000256035, ENSG00000256073, ENSG00000256083, ENSG00000256100, ENSG00000256128, ENSG00000256159, ENSG00000256164, ENSG00000256206,
ENSG00000256276, ENSG00000256377, ENSG00000256407, ENSG00000256500, ENSG00000256514, ENSG00000256566, ENSG00000256591, ENSG00000256594, ENSG00000256632, ENSG00000256646, ENSG00000256742, ENSG00000256825, ENSG00000256861, ENSG00000256925, ENSG00000256950, ENSG00000256966, ENSG00000256969, ENSG00000256982, ENSG00000257052, ENSG00000257097, ENSG00000257135, ENSG00000257155, ENSG00000257252, ENSG00000257303, ENSG00000257327,
ENSG00000257355, ENSG00000257379, ENSG00000257433, ENSG00000257488, ENSG00000257489, ENSG00000257512, ENSG00000257763, ENSG00000257767, ENSG00000257800, ENSG00000257808, ENSG00000257818, ENSG00000257830, ENSG00000257839, ENSG00000257878, ENSG00000257921, ENSG00000257935, ENSG00000258017, ENSG00000258038, ENSG00000258082, ENSG00000258101, ENSG00000258114, ENSG00000258168, ENSG00000258186, ENSG00000258230, ENSG00000258256,
ENSG00000258285, ENSG00000258311, ENSG00000258325, ENSG00000258384, ENSG00000258404, ENSG00000258446, ENSG00000258457, ENSG00000258465, ENSG00000258474, ENSG00000258503, ENSG00000258504, ENSG00000258527, ENSG00000258529, ENSG00000258539, ENSG00000258591, ENSG00000258620, ENSG00000258623, ENSG00000258633, ENSG00000258653, ENSG00000258655, ENSG00000258665, ENSG00000258668, ENSG00000258674, ENSG00000258677, ENSG00000258691,
ENSG00000258704, ENSG00000258728, ENSG00000258790, ENSG00000258881, ENSG00000258887, ENSG00000258897, ENSG00000258924, ENSG00000258957, ENSG00000258968, ENSG00000258982, ENSG00000258999, ENSG00000259003, ENSG00000259053, ENSG00000259054, ENSG00000259059, ENSG00000259060, ENSG00000259066, ENSG00000259080, ENSG00000259088, ENSG00000259130, ENSG00000259132, ENSG00000259164, ENSG00000259171, ENSG00000259215, ENSG00000259235,
ENSG00000259251, ENSG00000259316, ENSG00000259319, ENSG00000259347, ENSG00000259349, ENSG00000259353, ENSG00000259354, ENSG00000259405, ENSG00000259409, ENSG00000259425, ENSG00000259467, ENSG00000259498, ENSG00000259522, ENSG00000259564, ENSG00000259577, ENSG00000259579, ENSG00000259580, ENSG00000259595, ENSG00000259641, ENSG00000259687, ENSG00000259699, ENSG00000259700, ENSG00000259709, ENSG00000259738, ENSG00000259753,
ENSG00000259784, ENSG00000259786, ENSG00000259788, ENSG00000259826, ENSG00000259864, ENSG00000259867, ENSG00000259900, ENSG00000259910, ENSG00000259943, ENSG00000259984, ENSG00000260000, ENSG00000260018, ENSG00000260057, ENSG00000260093, ENSG00000260101, ENSG00000260156, ENSG00000260170, ENSG00000260173, ENSG00000260209, ENSG00000260213, ENSG00000260219, ENSG00000260233, ENSG00000260249, ENSG00000260274, ENSG00000260281,
ENSG00000260282, ENSG00000260285, ENSG00000260338, ENSG00000260342, ENSG00000260352, ENSG00000260404, ENSG00000260420, ENSG00000260430, ENSG00000260443, ENSG00000260475, ENSG00000260493, ENSG00000260498, ENSG00000260519, ENSG00000260526, ENSG00000260537, ENSG00000260565, ENSG00000260572, ENSG00000260608, ENSG00000260624, ENSG00000260657, ENSG00000260669, ENSG00000260678, ENSG00000260702, ENSG00000260714, ENSG00000260729,
ENSG00000260735, ENSG00000260742, ENSG00000260774, ENSG00000260776, ENSG00000260778, ENSG00000260806, ENSG00000260874, ENSG00000260914, ENSG00000260927, ENSG00000260992, ENSG00000261002, ENSG00000261029, ENSG00000261054, ENSG00000261067, ENSG00000261071, ENSG00000261080, ENSG00000261094, ENSG00000261130, ENSG00000261147, ENSG00000261202, ENSG00000261215, ENSG00000261220, ENSG00000261227, ENSG00000261235, ENSG00000261242,
ENSG00000261313, ENSG00000261332, ENSG00000261348, ENSG00000261420, ENSG00000261423, ENSG00000261431, ENSG00000261439, ENSG00000261459, ENSG00000261485, ENSG00000261514, ENSG00000261522, ENSG00000261553, ENSG00000261574, ENSG00000261575, ENSG00000261611, ENSG00000261691, ENSG00000261711, ENSG00000261717, ENSG00000261761, ENSG00000261832, ENSG00000261884, ENSG00000261886, ENSG00000262099, ENSG00000262304, ENSG00000262352,
ENSG00000262445, ENSG00000262481, ENSG00000262587, ENSG00000262633, ENSG00000262660, ENSG00000262678, ENSG00000262691, ENSG00000262728, ENSG00000262772, ENSG00000262801, ENSG00000262879, ENSG00000263020, ENSG00000263063, ENSG00000263199, ENSG00000263212, ENSG00000263219, ENSG00000263293, ENSG00000263307, ENSG00000263370, ENSG00000263551, ENSG00000263620, ENSG00000263809, ENSG00000263884, ENSG00000263917, ENSG00000263934,
ENSG00000263963, ENSG00000264057, ENSG00000264066, ENSG00000264070, ENSG00000264093, ENSG00000264187, ENSG00000264289, ENSG00000264300, ENSG00000264404, ENSG00000264488, ENSG00000264527, ENSG00000264538, ENSG00000264545, ENSG00000264575, ENSG00000264668, ENSG00000264772, ENSG00000264813, ENSG00000264845, ENSG00000264860, ENSG00000264920, ENSG00000265008, ENSG00000265028, ENSG00000265257, ENSG00000265342, ENSG00000265451,
ENSG00000265758, ENSG00000265799, ENSG00000265818, ENSG00000265888, ENSG00000266302, ENSG00000266304, ENSG00000266501, ENSG00000266575, ENSG00000266824, ENSG00000266904, ENSG00000266913, ENSG00000266929, ENSG00000266933, ENSG00000266955, ENSG00000266959, ENSG00000266969, ENSG00000266973, ENSG00000266997, ENSG00000267001, ENSG00000267002, ENSG00000267022, ENSG00000267036, ENSG00000267047, ENSG00000267059, ENSG00000267084,
ENSG00000267110, ENSG00000267120, ENSG00000267140, ENSG00000267144, ENSG00000267173, ENSG00000267174, ENSG00000267179, ENSG00000267188, ENSG00000267191, ENSG00000267228, ENSG00000267239, ENSG00000267245, ENSG00000267261, ENSG00000267265, ENSG00000267268, ENSG00000267278, ENSG00000267280, ENSG00000267282, ENSG00000267314, ENSG00000267321, ENSG00000267322, ENSG00000267334, ENSG00000267335, ENSG00000267340, ENSG00000267360,
ENSG00000267385, ENSG00000267395, ENSG00000267396, ENSG00000267416, ENSG00000267422, ENSG00000267475, ENSG00000267477, ENSG00000267518, ENSG00000267530, ENSG00000267532, ENSG00000267552, ENSG00000267598, ENSG00000267676, ENSG00000267699, ENSG00000267740, ENSG00000267750, ENSG00000267751, ENSG00000267827, ENSG00000267852, ENSG00000267858, ENSG00000267905, ENSG00000267986, ENSG00000268061, ENSG00000268107, ENSG00000268133,
ENSG00000268163, ENSG00000268173, ENSG00000268186, ENSG00000268230, ENSG00000268266, ENSG00000268364, ENSG00000268400, ENSG00000268643, ENSG00000268744, ENSG00000268750, ENSG00000268790, ENSG00000268858, ENSG00000268870, ENSG00000268889, ENSG00000269019, ENSG00000269026, ENSG00000269038, ENSG00000269054, ENSG00000269107, ENSG00000269110, ENSG00000269139, ENSG00000269145, ENSG00000269303, ENSG00000269307, ENSG00000269388,
ENSG00000269460, ENSG00000269476, ENSG00000269516, ENSG00000269533, ENSG00000269590, ENSG00000269646, ENSG00000269680, ENSG00000269749, ENSG00000269755, ENSG00000269859, ENSG00000269921, ENSG00000269954, ENSG00000269961, ENSG00000270024, ENSG00000270090, ENSG00000270136, ENSG00000270177, ENSG00000270243, ENSG00000270299, ENSG00000270316, ENSG00000270344, ENSG00000270419, ENSG00000270435, ENSG00000270504, ENSG00000270549,
ENSG00000270562, ENSG00000270604, ENSG00000270607, ENSG00000270673, ENSG00000270729, ENSG00000270761, ENSG00000270775, ENSG00000270781, ENSG00000270876, ENSG00000271002, ENSG00000271040, ENSG00000271049, ENSG00000271086, ENSG00000271099, ENSG00000271119, ENSG00000271284, ENSG00000271335, ENSG00000271380, ENSG00000271399, ENSG00000271414, ENSG00000271430, ENSG00000271443, ENSG00000271495, ENSG00000271538, ENSG00000271576,
ENSG00000271616, ENSG00000271714, ENSG00000271741, ENSG00000271779, ENSG00000271784, ENSG00000271849, ENSG00000271853, ENSG00000271855, ENSG00000271888, ENSG00000271918, ENSG00000271938, ENSG00000271949, ENSG00000271991, ENSG00000272081, ENSG00000272086, ENSG00000272104, ENSG00000272139, ENSG00000272146, ENSG00000272162, ENSG00000272172, ENSG00000272192, ENSG00000272195, ENSG00000272205, ENSG00000272259, ENSG00000272273,
ENSG00000272277, ENSG00000272282, ENSG00000272298, ENSG00000272384, ENSG00000272407, ENSG00000272410, ENSG00000272438, ENSG00000272442, ENSG00000272459, ENSG00000272476, ENSG00000272502, ENSG00000272523, ENSG00000272524, ENSG00000272525, ENSG00000272556, ENSG00000272562, ENSG00000272617, ENSG00000272645, ENSG00000272647, ENSG00000272662, ENSG00000272663, ENSG00000272677, ENSG00000272693, ENSG00000272721, ENSG00000272741,
ENSG00000272752, ENSG00000272762, ENSG00000272772, ENSG00000272822, ENSG00000272853, ENSG00000272869, ENSG00000272888, ENSG00000272894, ENSG00000272896, ENSG00000272916, ENSG00000272921, ENSG00000272931, ENSG00000272933, ENSG00000272969, ENSG00000272980, ENSG00000272994, ENSG00000273004, ENSG00000273015, ENSG00000273025, ENSG00000273047, ENSG00000273049, ENSG00000273062, ENSG00000273066, ENSG00000273084, ENSG00000273106,
ENSG00000273137, ENSG00000273154, ENSG00000273155, ENSG00000273171, ENSG00000273179, ENSG00000273184, ENSG00000273189, ENSG00000273217, ENSG00000273249, ENSG00000273259, ENSG00000273269, ENSG00000273272, ENSG00000273299, ENSG00000273340, ENSG00000273341, ENSG00000273345, ENSG00000273432, ENSG00000273537, ENSG00000273571, ENSG00000273596, ENSG00000273654, ENSG00000273674, ENSG00000273701, ENSG00000273724, ENSG00000273734,
ENSG00000273763, ENSG00000273961, ENSG00000273998, ENSG00000274086, ENSG00000274114, ENSG00000274259, ENSG00000274269, ENSG00000274322, ENSG00000274430, ENSG00000274605, ENSG00000274760, ENSG00000274775, ENSG00000274823, ENSG00000274874, ENSG00000275161, ENSG00000275198, ENSG00000275294, ENSG00000275359, ENSG00000275386, ENSG00000275395, ENSG00000275406, ENSG00000275437, ENSG00000275630, ENSG00000275634, ENSG00000275645,
ENSG00000275646, ENSG00000275674, ENSG00000275688, ENSG00000275693, ENSG00000275944, ENSG00000275981, ENSG00000276019, ENSG00000276087, ENSG00000276089, ENSG00000276116, ENSG00000276141, ENSG00000276206, ENSG00000276302, ENSG00000276470, ENSG00000276490, ENSG00000276685, ENSG00000276718, ENSG00000276784, ENSG00000276805, ENSG00000276991, ENSG00000277072, ENSG00000277108, ENSG00000277142, ENSG00000277324, ENSG00000277444,
ENSG00000277460, ENSG00000277496, ENSG00000277524, ENSG00000277602, ENSG00000277611, ENSG00000277782, ENSG00000277830, ENSG00000277922, ENSG00000278013, ENSG00000278050, ENSG00000278144, ENSG00000278400, ENSG00000278922, ENSG00000278928, ENSG00000278951, ENSG00000278952, ENSG00000278953, ENSG00000278999, ENSG00000279035, ENSG00000279048, ENSG00000279063, ENSG00000279066, ENSG00000279068, ENSG00000279069, ENSG00000279075,
ENSG00000279086, ENSG00000279106, ENSG00000279114, ENSG00000279122, ENSG00000279126, ENSG00000279140, ENSG00000279164, ENSG00000279174, ENSG00000279212, ENSG00000279221, ENSG00000279227, ENSG00000279243, ENSG00000279253, ENSG00000279257, ENSG00000279259, ENSG00000279283, ENSG00000279306, ENSG00000279320, ENSG00000279362, ENSG00000279368, ENSG00000279397, ENSG00000279407, ENSG00000279430, ENSG00000279446, ENSG00000279488,
ENSG00000279491, ENSG00000279539, ENSG00000279546, ENSG00000279584, ENSG00000279590, ENSG00000279591, ENSG00000279601, ENSG00000279609, ENSG00000279613, ENSG00000279650, ENSG00000279663, ENSG00000279689, ENSG00000279691, ENSG00000279708, ENSG00000279742, ENSG00000279744, ENSG00000279747, ENSG00000279753, ENSG00000279775, ENSG00000279791, ENSG00000279799, ENSG00000279809, ENSG00000279840, ENSG00000279852, ENSG00000279859,
ENSG00000279865, ENSG00000279879, ENSG00000279884, ENSG00000279886, ENSG00000279901, ENSG00000279930, ENSG00000279983, ENSG00000279988, ENSG00000279993, ENSG00000280022, ENSG00000280028, ENSG00000280032, ENSG00000280035, ENSG00000280046, ENSG00000280057, ENSG00000280129, ENSG00000280139, ENSG00000280151, ENSG00000280152, ENSG00000280155, ENSG00000280160, ENSG00000280161, ENSG00000280177, ENSG00000280178, ENSG00000280187,
ENSG00000280194, ENSG00000280211, ENSG00000280233, ENSG00000280247, ENSG00000280248, ENSG00000280277, ENSG00000280302, ENSG00000280303, ENSG00000280326, ENSG00000280331, ENSG00000280340, ENSG00000280351, ENSG00000280357, ENSG00000280362, ENSG00000280367, ENSG00000280400, ENSG00000280419, ENSG00000280426, ENSG00000280440, ENSG00000280530, ENSG00000280537, ENSG00000280571, ENSG00000280607, ENSG00000280671, ENSG00000280734,
ENSG00000280890, ENSG00000280893, ENSG00000280987, ENSG00000281010, ENSG00000281126, ENSG00000281162, ENSG00000281311, ENSG00000281348, ENSG00000281501, ENSG00000281676, ENSG00000281808, ENSG00000281873, ENSG00000281938, ENSG00000282199, ENSG00000282206, ENSG00000282278, ENSG00000282381, ENSG00000282527, ENSG00000282682, ENSG00000282804, ENSG00000282827, ENSG00000282836, ENSG00000282870, ENSG00000282988, ENSG00000282996,
ENSG00000283023, ENSG00000283108, ENSG00000283117, ENSG00000283151, ENSG00000283156, ENSG00000283162, ENSG00000283189, ENSG00000283196, ENSG00000283201, ENSG00000283208, ENSG00000283245, ENSG00000283253, ENSG00000283263, ENSG00000283299, ENSG00000283321, ENSG00000283352, ENSG00000283411, ENSG00000283515, ENSG00000283528, ENSG00000283549, ENSG00000283563, ENSG00000283580, ENSG00000283590, ENSG00000283619, ENSG00000283627,
ENSG00000283635, ENTPD1-AS1, ENTPD2, ENTPD3-AS1, ENTPD4, ENTPD5, ENTPD6, ENTPD7, ENTPD8, ENTR1, ENTREP3, ENY2, EOGT, EOLA1, EOLA1-DT, EOLA2, EOLA2-DT, EP300, EP300-AS1, EP400, EP400P1, EPAS1, EPB41, EPB41L2, EPB41L3,
EPB41L4B, EPB41L5, EPC1, EPC1-AS1, EPC2, EPCAM, EPCIP-AS1, EPDR1, EPG5, EPHA1, EPHA2, EPHA3, EPHA4, EPHB3, EPHB4, EPHB6, EPHX1, EPM2A, EPM2A-DT, EPM2AIP1, EPN1, EPO, EPOR, EPRS1, EPS15,
EPS15-AS1, EPS15L1, EPS8, EPS8L1, EPS8L2, EPS8L3, ERAL1, ERAP1, ERAP2, ERBB2, ERBB3, ERBIN, ERC1, ERCC1, ERCC2, ERCC3, ERCC5, ERCC6, ERCC6L, ERCC6L2, ERCC6L2-AS1, ERCC8, ERF, ERFE, ERG28,
ERGIC1, ERGIC2, ERGIC3, ERH, ERI1, ERI2, ERI3, ERICH1, ERICH6, ERICH6-AS1, ERLEC1, ERLIN1, ERLIN2, ERLN, ERMAP, ERMARD, ERMN, ERMP1, ERN1, ERN2, ERO1A, ERO1B, ERP29, ERP44, ERRFI1,
ERV3-1, ERVK3-1, ESAM, ESAM-AS1, ESCO1, ESCO2, ESD, ESF1, ESPL1, ESPN, ESPNL, ESR2, ESRP1, ESRP2, ESRRA, ESS2, ESYT1, ESYT2, ESYT3, ETAA1, ETF1, ETFA, ETFB, ETFBKMT, ETFDH,
ETFRF1, ETHE1, ETNK1, ETNK1-DT, ETNK2, ETS2, ETV1, ETV2, ETV3, ETV4, ETV5, ETV6, EVA1A, EVA1A-AS, EVA1B, EVA1C, EVC, EVI5, EVI5L, EVL, EVPL, EWSAT1, EWSR1, EXD1, EXD2,
EXD3, EXO1, EXO5, EXOC1, EXOC2, EXOC3, EXOC3L1, EXOC3L4, EXOC4, EXOC5, EXOC6, EXOC6B, EXOC7, EXOC8, EXOG, EXOSC1, EXOSC10, EXOSC2, EXOSC3, EXOSC4, EXOSC5, EXOSC6, EXOSC7, EXOSC8, EXOSC8P1,
EXOSC9, EXPH5, EXT1, EXT2, EXTL1, EXTL2, EXTL3, EYA3, EYS, EZH1, EZH2, EZR, EZR-AS1, F10, F11R, F12, F2, F2RL1, F5, F7, F8, FA2H, FAABTP, FAAH, FAAH2,
FAAP100, FAAP20, FAAP24, FABP1, FABP3, FABP5P3, FADD, FADS1, FADS2, FADS3, FAF1, FAF2, FAH, FAHD1, FAHD2A, FAHD2B, FAIM, FALEC, FAM107B, FAM110A, FAM111A, FAM111A-DT, FAM111B, FAM114A2, FAM117A,
FAM117B, FAM120AOS, FAM120B, FAM120C, FAM131A, FAM131B-AS2, FAM133B, FAM133GP, FAM135A, FAM135B, FAM13A, FAM13B, FAM149B1, FAM156A, FAM157A, FAM162A, FAM167A, FAM168A, FAM168B, FAM171A2, FAM174A, FAM174A-DT, FAM174B, FAM174C, FAM177B,
FAM184A, FAM185A, FAM186A, FAM187A, FAM187B2P, FAM193A, FAM193B, FAM199X, FAM204A, FAM20A, FAM20B, FAM20C, FAM216A, FAM217B, FAM219A, FAM219B, FAM21EP, FAM220A, FAM221B, FAM222A, FAM222A-AS1, FAM222B, FAM227A, FAM227B, FAM228B,
FAM229B, FAM234A, FAM237A, FAM241A, FAM241B, FAM32A, FAM3A, FAM3B, FAM3C, FAM43A, FAM43B, FAM47E, FAM47E-STBD1, FAM50A, FAM53B, FAM76A, FAM76B, FAM81A, FAM86B1, FAM86B3P, FAM86C1P, FAM86C2P, FAM86DP, FAM86EP, FAM86FP,
FAM86HP, FAM86JP, FAM86KP, FAM86MP, FAM87B, FAM8A1, FAM91A1, FAN1, FANCA, FANCB, FANCD2, FANCE, FANCG, FANCI, FANCL, FANCM, FANK1, FANK1-AS1, FAR1, FAR2-AS1, FAR2P3, FARP1, FARP2, FARS2, FARSA,
FARSB, FAS, FASN, FASTK, FASTKD1, FASTKD2, FASTKD3, FASTKD4, FASTKD5, FAT1, FAU, FAUP4, FBF1, FBH1, FBL, FBLL1, FBLN1, FBN3, FBRS, FBXL12, FBXL13, FBXL14, FBXL15, FBXL16, FBXL17,
FBXL18, FBXL19, FBXL19-AS1, FBXL2, FBXL20, FBXL3, FBXL4, FBXL5, FBXL6, FBXL8, FBXL9P, FBXO10, FBXO11, FBXO15, FBXO16, FBXO17, FBXO2, FBXO21, FBXO22, FBXO24, FBXO25, FBXO27, FBXO28, FBXO30, FBXO31,
FBXO32, FBXO33, FBXO34, FBXO34-AS1, FBXO36, FBXO38, FBXO4, FBXO41, FBXO42, FBXO43, FBXO44, FBXO45, FBXO46, FBXO48, FBXO5, FBXO6, FBXO7, FBXO8, FBXO9, FBXW11, FBXW2, FBXW5, FBXW7, FBXW8, FBXW9,
FCAMR, FCF1, FCGR2A, FCGRT, FCHO1, FCHO2, FCHSD1, FCHSD2, FCN3, FCRL3-AS1, FCSK, FDFT1, FDPS, FDX1, FDX2, FDXACB1, FDXR, FEM1A, FEM1B, FEM1C, FEN1, FER, FER1L4, FERMT1, FERMT2,
FERMT3, FERRY3, FEZ2, FGA, FGD2, FGD3, FGD4, FGD5-AS1, FGD6, FGF1, FGF11, FGF13, FGF14, FGF18, FGF20, FGF21, FGF22, FGF7, FGF8, FGFBP2, FGFBP3, FGFR1, FGFR1OP2, FGFR3P6, FGFR4,
FGFRL1, FGG, FGGY, FGL1, FH, FHAD1, FHDC1, FHIP1A, FHIP1A-DT, FHIP1B, FHIT, FHL1P1, FHL2, FHL3, FHOD1, FHOD3, FIBP, FICD, FIG4, FIGNL1, FILIP1L, FIP1L1, FIRRE, FIRRM, FIS1,
FITM1, FITM2, FIZ1, FKBP10, FKBP14, FKBP15, FKBP1A, FKBP2, FKBP3, FKBP4, FKBP5, FKBP7, FKBP8, FKBP9, FKBPL, FKRP, FKTN, FKTN-AS1, FLAD1, FLCN, FLII, FLJ30679, FLJ33534, FLJ38576, FLNA,
FLNB, FLNC-AS1, FLOT1, FLRT3, FLT3LG, FLVCR1, FLVCR1-DT, FLVCR2, FLYWCH1, FLYWCH2, FMC1, FMC1-LUC7L2, FMN1, FMNL1, FMNL2, FMNL3, FMO4, FMO5, FMR1, FMR1-AS1, FMR1NB, FN1, FN3K, FN3KRP, FNBP1,
FNBP1L, FNBP4, FNDC11, FNDC3A, FNDC3B, FNDC5, FNIP1, FNIP2, FNTA, FNTB, FO704657.1, FOCAD-AS1, FOS, FOSB, FOSL1, FOSL2, FOSL2-AS1, FOXA1, FOXA2, FOXA3, FOXC1, FOXD1, FOXD3, FOXD3-AS1, FOXJ1,
FOXJ3, FOXK2, FOXM1, FOXN2, FOXN3, FOXN3-AS1, FOXO1, FOXO3, FOXO4, FOXP1, FOXP2, FOXP4, FOXP4-AS1, FOXQ1, FOXRED1, FOXRED2, FP565171.1, FPGS, FPGT, FPGT-TNNI3K, FPR1, FRA10AC1, FRAT1, FRAT2, FRG1,
FRG1-DT, FRG1BP, FRG1CP, FRG1HP, FRG1JP, FRK, FRMD1, FRMD3, FRMD3-AS1, FRMD4B, FRMD5, FRMD6, FRMD8, FRRS1, FRS2, FRS3, FRY, FRYL, FSAF1, FSCN1, FSD1, FSD1L, FSIP1, FSIP2, FST,
FSTL3, FSTL5, FTCD, FTCDNL1, FTH1, FTL, FTO, FTSJ1, FTSJ3, FTX, FUBP1, FUBP3, FUCA1, FUNDC1, FUNDC2, FUS, FUT1, FUT4, FUT5, FUT6, FUT8, FUZ, FXN, FXR1, FXR2,
FXYD2, FXYD4, FXYD6, FYCO1, FYN, FYRD1, FYTTD1, FZD1, FZD3, FZD4, FZD4-DT, FZD5, FZD9, FZR1, G2E3, G3BP1, G3BP1P1, G3BP2, G6PC1, G6PC3, G6PD, GAB1, GAB2, GABARAP, GABARAPL1,
GABARAPL2, GABBR1, GABBR2, GABPA, GABPB1, GABPB2, GABRB3, GABRE, GAD1, GADD45A, GADD45B, GADD45GIP1, GADL1, GAK, GAL3ST1, GAL3ST4, GALC, GALE, GALK1, GALK2, GALM, GALNS, GALNT10, GALNT11, GALNT12,
GALNT13, GALNT15, GALNT18, GALNT2, GALNT4, GALNT8, GALNTL5, GALT, GAMT, GAN, GANAB, GANC, GAPDH, GAPDHP16, GAPDHS, GAPVD1, GAR1, GAR1-DT, GAREM1, GAREM2, GARIN2, GARIN5A, GARNL3, GARRE1, GARS1,
GART, GAS2, GAS2L1, GAS2L3, GAS5, GAS7, GASK1B, GASK1B-AS1, GATA1, GATA2, GATA4, GATAD1, GATAD2A, GATAD2B, GATB, GATC, GATM, GBA1, GBA1LP, GBA2, GBF1, GBP2, GBX2, GBX2-AS1, GCA,
GCAT, GCC1, GCC2, GCC2-AS1, GCDH, GCFC2, GCH1, GCHFR, GCK, GCKR, GCLC, GCLM, GCN1, GCNT1, GCNT2, GCNT3, GCSH, GDAP1, GDAP2, GDE1, GDF11, GDF15, GDF5, GDF9, GDI1,
GDI2, GDPD1, GDPD5, GDPGP1, GEM, GEMIN2, GEMIN4, GEMIN5, GEMIN6, GEMIN7, GEMIN8, GEN1, GET1, GET3, GET4, GFAP, GFER, GFI1, GFI1B, GFM1, GFM2, GFOD2, GFOD3P, GFPT1, GFUS,
GGA1, GGA2, GGA3, GGACT, GGCT, GGCX, GGH, GGN, GGNBP2, GGPS1, GGT1, GGT6, GGT7, GH1, GH2, GHDC, GHET1, GHITM, GHR, GHRHR, GID4, GID8, GIGYF2, GIHCG, GIN1,
GINM1, GINS1, GINS2, GINS3, GINS4, GIPC1, GIPC2, GIPR, GIT1, GIT2, GJB1, GJC2, GJC3, GK, GK5, GKAP1, GLA, GLB1, GLB1L, GLCCI1, GLCE, GLDC, GLE1, GLG1, GLI1,
GLI4, GLIPR1, GLIPR1L1, GLIS2, GLIS2-AS1, GLMN, GLMP, GLO1, GLOD4, GLRA1, GLRX, GLRX2, GLRX3, GLRX5, GLS, GLS2, GLT8D1, GLT8D2, GLTC1, GLTP, GLTPD2, GLUD1, GLUD1P2, GLUD1P3, GLUL,
GLYATL1-AS1, GLYCTK, GLYR1, GM2A, GMCL1, GMDS, GMDS-DT, GMEB2, GMFB, GMFG, GMNC, GMNN, GMPPA, GMPPB, GMPR2, GMPS, GNA11, GNA12, GNA13, GNA14-AS1, GNAI2, GNAI3, GNAL, GNAQ, GNAS,
GNAT1, GNAZ, GNB1, GNB1-DT, GNB1L, GNB2, GNB5, GNE, GNG4, GNG5, GNG7, GNL1, GNL2, GNL3, GNL3L, GNMT, GNPAT, GNPDA1, GNPDA2, GNPNAT1, GNPTAB, GNPTG, GNRHR2, GNS, GOLGA1,
GOLGA2, GOLGA3, GOLGA4, GOLGA4-AS1, GOLGA5, GOLGA6L2, GOLGA6L7, GOLGA7, GOLGA7B, GOLGA7B-DT, GOLGA8A, GOLGA8B, GOLGB1, GOLIM4, GOLM2, GOLPH3, GOLPH3L, GOLT1A, GOLT1B, GON4L, GON7, GOPC, GORAB, GORAB-AS1, GORASP1,
GORASP2, GOSR1, GOSR2, GOT1, GOT1-DT, GOT2, GPAA1, GPALPP1, GPAM, GPANK1, GPAT3, GPAT4, GPATCH11, GPATCH2, GPATCH2L, GPATCH3, GPATCH4, GPATCH8, GPBP1, GPBP1L1, GPC1, GPC2, GPC6, GPCPD1, GPD1,
GPD1L, GPER1, GPHA2, GPHN, GPHRA, GPHRB, GPKOW, GPLD1, GPN1, GPN2, GPN3, GPNMB, GPR107, GPR108, GPR137, GPR137C, GPR146, GPR155, GPR156, GPR157, GPR158, GPR160, GPR162, GPR17, GPR176,
GPR176-DT, GPR180, GPR19, GPR199P, GPR20, GPR3, GPR35, GPR37L1, GPR39, GPR6, GPR61, GPRASP3, GPRC5B, GPRC5C, GPRC5D-AS1, GPS1, GPS2, GPSM2, GPSM3, GPT, GPT2, GPX2, GPX3, GPX4, GRAMD1A,
GRAMD1B, GRAMD1C, GRAMD2B, GRAMD4, GRB2, GRB7, GREB1, GRHPR, GRIA2, GRID2, GRIFIN, GRIK4, GRIN2A, GRIN3B, GRINA, GRIPAP1, GRK4, GRK5, GRK5-AS1, GRK6, GRM1, GRM2, GRM7, GRN, GRPEL1,
GRPEL2, GRPR, GRSF1, GRWD1, GS1-204I12.4, GS1-24F4.2, GSAP, GSDMA, GSDMD, GSE1, GSK3A, GSK3B, GSK3B-DT, GSKIP, GSN, GSPT1, GSR, GSS, GSTA4, GSTCD, GSTK1, GSTM2, GSTM3, GSTM4, GSTO1,
GSTO2, GSTP1, GSTZ1, GSX1, GTF2A1, GTF2A1-AS1, GTF2A2, GTF2B, GTF2E1, GTF2E2, GTF2F1, GTF2F2, GTF2H1, GTF2H2C, GTF2H3, GTF2H4, GTF2H5, GTF2I, GTF2IP12, GTF2IP4, GTF2IRD1, GTF2IRD1P1, GTF3C1, GTF3C2, GTF3C2-AS2,
GTF3C3, GTF3C5, GTF3C6, GTPBP1, GTPBP2, GTPBP3, GTPBP4, GTPBP6, GTPBP8, GTSE1, GTSE1-DT, GTSF1, GUCD1, GUCY1A2, GUF1, GUK1, GUSB, GUSBP1, GUSBP11, GUSBP2, GUSBP5, GVQW3, GXYLT1, GXYLT2, GYG2,
GYPB, GYS1, GZF1, H1-10, H1-2, H1-4, H1-9P, H2AC10P, H2AC11, H2AC12, H2AC13, H2AC14, H2AC15, H2AC16, H2AC17, H2AC20, H2AC21, H2AC25, H2AC4, H2AC6, H2AC7, H2AC8, H2AJ, H2AX, H2AZ1,
H2AZ2, H2AZ2-DT, H2BC10, H2BC11, H2BC12, H2BC13, H2BC14, H2BC15, H2BC16P, H2BC17, H2BC18, H2BC21, H2BC26, H2BC3, H2BC4, H2BC5, H2BC6, H2BC7, H2BC8, H2BC9, H3-3A, H3-3B, H3C1, H3C10, H3C12,
H3C6, H3C7, H3C9P, H3P1, H3P3, H3P41, H3P42, H3P9, H4C1, H4C11, H4C12, H4C16, H4C2, H4C3, H4C4, H4C5, H4C8, H6PD, HAAO, HABP2, HABP4, HACD2, HACD3, HACE1, HACL1,
HACL2, HADH, HADHA, HADHB, HAGH, HAL, HAMP, HAND2, HAND2-AS1, HAP1, HAPLN2, HAPSTR1, HARBI1, HARS1, HARS2, HAS2-AS1, HASPIN, HAT1, HAUS1, HAUS2, HAUS3, HAUS4, HAUS5, HAUS5-DT, HAUS6,
HAUS7, HAUS8, HAVCR1, HAVCR2, HAX1, HBEGF, HBP1, HBS1L, HBZP1, HCAR1, HCAR2, HCAR3, HCCAT5, HCCS, HCCS-DT, HCFC1, HCFC1R1, HCFC2, HCG15, HCG18, HCG20, HCG25, HCG27, HCG9, HCN3,
HCP5, HDAC1, HDAC10, HDAC11, HDAC11-AS1, HDAC2, HDAC3, HDAC4, HDAC4-AS1, HDAC5, HDAC6, HDAC7, HDAC8, HDDC2, HDDC3, HDGF, HDGFL2, HDHD2, HDHD3, HDIP1, HDLBP, HDX, HEATR1, HEATR3, HEATR4,
HEATR5A, HEATR5A-DT, HEATR5B, HEATR6, HEBP1, HEBP2, HECA, HECTD1, HECTD2, HECTD3, HECTD4, HECW1, HECW2-AS1, HEG1, HELB, HELLS, HELQ, HELZ, HELZ2, HEMGN, HEMK1, HEMK2, HEPACAM, HERC1, HERC3,
HERC4, HERC5, HERPUD1, HERPUD2, HERPUD2-AS1, HES1, HES4, HES6, HEXA, HEXA-AS1, HEXB, HEXD, HEXIM1, HEXIM2, HEXIM2-AS2, HEY1, HEY2, HEY2-AS1, HEYL, HGD, HGFAC, HGH1, HGS, HGSNAT, HHAT,
HHATL, HHEX, HIBADH, HIBCH, HIC1, HID1, HIF1A, HIF1A-AS3, HIF1AN, HIGD1A, HIGD2A, HIGD2B, HIKESHI, HILPDA, HILPDA-AS1, HINFP, HINT1, HINT2, HINT3, HIP1, HIP1R, HIPK1, HIPK1-AS1, HIPK2, HIPK3,
HIRA, HIRIP3, HISLA, HIST1H3B, HIST1H3C, HIVEP1, HIVEP2, HIVEP3, HJURP, HK1, HK2, HK2-DT, HKDC1, HLA-A, HLA-B, HLA-C, HLA-DMA, HLA-DMB, HLA-DOA, HLA-DOB, HLA-DPA1, HLA-DPB1, HLA-DPB2, HLA-DQB1, HLA-DRA,
HLA-DRB1, HLA-E, HLA-F, HLA-F-AS1, HLA-J, HLA-L, HLCS, HLCS-AS1, HLF, HLTF, HM13, HM13-AS1, HM13-IT1, HMBOX1, HMBS, HMCES, HMG20A, HMG20B, HMGA1, HMGA2, HMGB1, HMGB2, HMGB3, HMGB3P22, HMGCL,
HMGCLL1, HMGCR, HMGCS1, HMGN1, HMGN2, HMGN3, HMGN3-AS1, HMGN4, HMGN5, HMGXB3, HMGXB4, HMMR, HMOX2, HMSD, HNF1A, HNF1A-AS1, HNF4A, HNF4A-AS1, HNF4G, HNMT, HNRNPA0, HNRNPA1, HNRNPA2B1, HNRNPA3, HNRNPAB,
HNRNPC, HNRNPD, HNRNPDL, HNRNPF, HNRNPH1, HNRNPH2, HNRNPH3, HNRNPK, HNRNPL, HNRNPLL, HNRNPM, HNRNPR, HNRNPU, HNRNPUL1, HOGA1, HOMER1, HOMER2, HOMER3, HOMEZ, HOOK1, HOOK2, HOOK3, HOXA10-HOXA9, HOXA11-AS, HOXA13,
HOXA4, HOXA5, HOXA9, HOXB5, HOXB9, HOXC-AS1, HOXC10, HOXC5, HOXC6, HOXC9, HOXD10, HP, HP1BP3, HPCAL1, HPCAL4, HPD, HPF1, HPGD, HPN, HPR, HPRT1, HPS1, HPS3, HPS4, HPS5,
HPS6, HPX, HR, HRAS, HRC, HRCT1, HRG, HRH3, HROB, HS1BP3, HS1BP3-IT1, HS2ST1, HS3ST2, HS3ST3A1, HS3ST3B1, HS3ST5, HS6ST1, HSBP1, HSBP1L1, HSCB, HSD11B1L, HSD11B2, HSD17B1-AS1, HSD17B10, HSD17B11

Factor: ATF1 (activating transcription factor 1)
